Organism: Homo sapiens
Source: ChEA3 tissue library, breast
Content: genes co-expressed with the factor in samples of this tissue

Co-expressed genes (300):
ZNF845, ZNF28, ZNF525, ZNF468, ZNF137P, ARID2, TYW2, RP11-255H23.2, PDIK1L, CAND1, STYX, ZBTB2, ADNP2, ZBTB26, DDX59, ZNF761, ZNF627, PLEKHF2, GSKIP, ALG10, WDR20, ZBTB6, TBC1D30, EXOC6, RNF139,
TTC21B, TBK1, NRAS, ZNF443, NBN, NUP210L, ZNF681, ZNF564, ZNF410, C3orf38, ZDHHC20, LNX2, ZNF14, ZNF572, ADAT1, CMTR2, SPOPL, CEP15, TUBD1, DCP2, OTUD6B, TRIM37, APPBP2, TRIQK, PP2D1,
CDYL2, HENMT1, SOCS4, PHLPP2, TOP2B, HIPK1, ZBTB1, TRMT2B, NECAP1, LIN54, DHX40, SLC38A1, RPS6KB1, ZNF252P, CSDE1, GABPB1, TADA1, SAMD15, ANKRD18EP, ZNF732, BCAS2, BAGE2, ZFP1, ZNF41, BRIP1,
PARPBP, SLC35A1, SIX4, ZNF887P, GNA13, ERI2, TRPM7, ZNF12, ZNF680, GPHRB, CSTF1, COIL, ZNF721, ZNF254, CPNE3, ZNF624, TATDN1, ZNF616, OSGIN2, TOGARAM1, ZNF138, PRELID3B, AP1G1, TMEM170A, ARPP19,
HEATR6, GTF2E1, RP11-97C18.1, ZNF510, TSPYL1, INTS2, ZNF610, RAD54B, PPP6R3, COMMD10, C2orf69, PSMD6, ZNF600, SMG8, SLC9A2, DNAJC22, KICS2, MPZL3, HMGN1, NCOA3, CRNKL1, B3GALNT1, SKA2, RP3-382I10.7, STX17,
EIF4B, ZBTB11, SPPL2A, ZNF253, ZNF860, GPBP1, MIER3, ATAD2B, KBTBD7, USP37, TSGA10, NUP107, MATR3, SIKE1, SCYL2, DHX9, CLTC, TDG, RAB22A, RBAK, ZNF701, DCPH1, ZNF433, ZNF217, ZSWIM3,
LEO1, KLHL28, COG3, RP11-38C17.1, LRRC37A16P, GRHL2, AP4E1, ZFP62, THEM7P, MED13, HECTD1, USP32, TLK2, PPP4R2, CCDC117, PPM1D, NOL11, F11R, DCUN1D1, BAG5, ATMIN, LARP4, GAPVD1, SNX14, SLC35F5,
GNPNAT1, CCNT1, LINC00674, AZIN1, PEX13, RPL21P11, RP11-24C14.1, ZNF614, WDR5B, INPP4B, THAP12, VSIG10, XPOT, THOC7, DDX6, ZNF260, ZNF148, ZNF813, FAM91A1, TRNT1, RC3H2, IDE, ELF1, G2E3, RP11-77K12.1,
ZNF267, DPY19L4, HNRNPLL, BRI3BP, RNGTT, PTPN3, MPHOSPH9, ASB7, ZNF718, TMEM184C, USP10, FANCM, BLM, CCDC170, LEMD3, USP12PY, ATF1, ZNF735, IBTK, RMND1, BRCA2, UBE4A, PRMT6, METTL2A, GINS1,
DTD2, GPR160, PTDSS1, RP11-290D2.5, MYO5C, DCLRE1B, KANSL2, SLC25A15, MAPK6, TTC5, TMED8, KLRG1, PHTF1, PARD6B, CIPC, HLTF, E2F6, SRBD1, TAF7, ZNF823, RAD51C, ASF1A, PPM1A, FANCD2, PZP2P,
RPAP3, RPE, LYSET, CARF, ZNF227, SETD3, IQCH, RRN3, METTL18, ZNF625-ZNF20, TMEM243, CTCF, ZNF776, DCAF13, ZUP1, RP1-168P16.3, KMT5B, SCAMP1, NMD3, HPS3, DNA2, H3C6, C8orf76, SNX4, ZNF799,
CSNK1G3, RP11-747H12.5, ZHX1, AP5M1, ZNF322, AC092798.2, RP1-13D10.3, HAT1, ZNF807P, PHF5AP1, PGGT1B, SLC30A5, SPAST, ZBTB41, RP11-618P13.1, OR8B6P, GFI1, PIGHP1, PRORP, MOAP1, HERC3, RP11-27I1.4, INIP, AP4B1, RPL17P44

Transcription factor: ZNF816 (zinc finger protein 816)
